Organism: Homo sapiens
Source: Rat Genome Database Pathway Ontology annotations
Evidence codes: EXP inferred from experiment; IEA electronic annotation

Genes annotated directly (3):
- ALPL (alkaline phosphatase, biomineralization associated): EXP from SMPDB
- PHOSPHO2 (phosphatase, orphan 2): IEA from KEGG
- PSAT1 (phosphoserine aminotransferase 1): IEA from KEGG

Genes annotated directly: EXP from SMPDB; IEA from KEGG (4):
- AOX1 (aldehyde oxidase 1)
- PNPO (pyridoxamine 5'-phosphate oxidase)
- PDXK (pyridoxal kinase)
- PDXP (pyridoxal phosphatase)

Pathway: vitamin B6 metabolic pathway
Those metabolic reactions involving vitamin B6 - a water-soluble vitamin that exists in several forms. Vitamin B6 is required for many enzymatic reactions as the active pyridoxal 5'-phosphate (PLP) form. A number of organisms can carry out de novo synthesis of vitamin B6; humans derive it from diet.
Identifier: PW:0000138
Parent terms: is a metabolic pathway of cofactors, vitamins, nutrients
